# glycogen storage disease VI

Organism: Rattus norvegicus
Source: Rat Genome Database disease ontology annotations
Evidence codes: IAGP association of genotype and phenotype; ISO sequence orthology; ISS sequence or structural similarity

A glycogen storage disease characterized by enlargement of the liver, moderately low blood sugar, elevated levels of acetone and other ketone bodies in the blood and moderate growth retardation.

Genes annotated directly (1):
- Pygl (glycogen phosphorylase L): IAGP PMID:17705025; IAGP PMID:21646031; ISO from OMIM; 3 more

Identifier: DOID:2754
Synonyms: glycogenosis 6; Glycogenosis Type VI; glycogenosis VI; Glycogen storage disease 6; glycogen storage disease type VI; GSD6
Parent terms: is a autosomal recessive disease; is a glycogen storage disease; is a liver disease
